Gene set: Orthostatic intolerance
Species: Homo sapiens
Database: Enrichr library Rare Diseases GeneRIF ARCHS4 Predictions
Set type: genes associated with a disease
Resource: https://www.ncbi.nlm.nih.gov/gene/about-generif

Genes (200):
ACOX1 ACSL1 ACSL5 ACVRL1 ADAMDEC1 ADGRE2 ALDH2 ALDOB AMN AMPD3 ANPEP AOC1 APOA4 APOBEC1 APOL6 AQP9 ARHGAP31 ARHGEF10L ARHGEF11 ARL8A BCL3 BTNL3 BTNL8 C11orf96 C17orf78
C1orf115 C1QC C2 CASP5 CCL15-CCL14 CCL25 CCRL2 CDH17 CDHR2 CDHR5 CEBPB CEBPD CES2 CFLAR CHMP4B CHP2 CLCA1 CLRN3 CPO CREB3L3 CRYL1 CTSA CXCL16 CYP2J2 CYP4F12
CYP4F2 DEFA5 DEFA6 DEPP1 DGAT1 DMBT1 DOK4 DPEP1 DPP4 EHD1 ENPEP ENTPD8 EPAS1 EPB41L3 EPS8L3 FABP2 FABP6 FAM3B FCGRT FNIP2 FOSL2 GBA3 GBP2 GCH1 GK
GNA11 GRAMD1A GRINA GUCA2A GUCA2B GUCY2C H6PD HELZ2 HHLA2 HNF4A HNF4G ICAM1 IFNGR2 IL13RA1 IL1RN IL27 IRAK2 IRF1 ISX ITLN2 ITM2B ITPK1 KCNQ1 KCTD12 KDM6B
KHK KLF9 LILRB2 LILRB5 LRP10 LRRC32 MALRD1 MAOA MAOB MAP3K11 MAPK13 MEP1A MEP1B MGAM MGAM2 MISP MMP19 MOGAT2 MTTP MUC13 MUC17 MVP MYO1A NAALADL1 NBL1
NHERF4 NINJ1 NR1H4 NR1I2 NUCB1 OGFR OLFM4 OPTN PBLD PCK1 PDGFB PFKFB3 PILRA PIM3 PLA2G2A PLB1 PLS1 PNRC1 PRAP1 PRR15L PTPRH RBP2 RNF19B SBNO2 SEC16B
SECTM1 SELENOP SI SIDT2 SIRPA SLAMF7 SLC10A2 SLC13A2 SLC15A1 SLC23A1 SLC39A5 SLC43A2 SLC46A3 SLC5A1 SLC5A12 SLC5A9 SLC6A19 SLC7A9 SOCS3 SOD2 SOWAHA SPSB1 SQOR SRC STAT3
STK40 SUSD6 TICAM1 TM4SF20 TMBIM1 TMEM127 TMEM176A TMEM176B TMEM253 TMEM37 TMIGD1 TNFAIP2 TNFRSF1B TNIP1 TOM1 TSPAN8 UGT2A3 UNC5CL USH1C VIL1 VNN1 WBP2 XPNPEP2 ZC3H12A ZSWIM8
